Set: RPL7A
Species: Saccharomyces cerevisiae
Database: YeastEnrichr library PPI Hubs BioGRID 2018
Set type: interaction partners of the named gene

Genes (86):
NOP13, RKR1, SEC31, TOM1, RIX7, IPL1, SMT3, RRP17, CCR4, RPL2A, RPB3, RPN11, GID7, UBP3, SBP1, RAI1, FPR4, TIF5, RPN10, IXR1, PHO4, MAK5, NOG2, NOP7, YGR054W,
ERG13, YTM1, SSA1, MAK21, RLI1, SEC23, SNF1, FIN1, DHH1, SPB4, PGI1, KGD2, PAT1, NOP15, RRP5, SEG1, IMD3, CIC1, NAF1, CLA4, RLP7, VPS54, SDA1, SFB2, RPL18A,
NAB2, NOG1, CCT6, SEC16, ECM29, UBP10, TIF6, RQC1, RMP1, RPF1, KGD1, EGO4, PSA1, GIS2, SRO9, FUN12, LOC1, NOC2, NSA1, SHR3, PUF2, SLF1, BUD20, BFR1, ARX1,
FAP1, RPN1, RPF2, SSB1, IPI1, DSN1, UBC, SNL1, NOC4, PUF3, SSB2
